NPM1:ALK
Homo sapiens, PTMsigDB

Category: kinase substrate sites from in vitro kinase-to-phosphosite screens

Substrates and sites (9):
- IRS2 (insulin receptor substrate 2): Y919; Y632
- CHERP (calcium homeostasis endoplasmic reticulum protein): Y903
- PARD3 (par-3 family cell polarity regulator): Y1043
- VIM (vimentin): Y53; Y61
- PABPC1 (poly(A) binding protein cytoplasmic 1): Y291
- AKAP12 (A-kinase anchoring protein 12): Y269
- RNPS1 (RNA binding protein with serine rich domain 1): Y168
- PRRC2B (proline rich coiled-coil 2B): Y1141
- CDK13 (cyclin dependent kinase 13): Y399
